microRNA set: AREL1
Species: Homo sapiens
Database: miEAA, miRTarBase mature

microRNAs (58):
hsa-let-7a-5p hsa-let-7b-5p hsa-let-7c-5p hsa-let-7d-5p hsa-let-7e-5p hsa-let-7f-5p hsa-let-7g-5p hsa-let-7i-5p hsa-miR-100-3p hsa-miR-1200 hsa-miR-1256 hsa-miR-125a-3p hsa-miR-1294 hsa-miR-135b-3p hsa-miR-1470 hsa-miR-148b-5p hsa-miR-192-3p hsa-miR-193b-3p hsa-miR-202-3p hsa-miR-302c-5p hsa-miR-3168 hsa-miR-33b-3p hsa-miR-3665 hsa-miR-3667-3p hsa-miR-371a-3p
hsa-miR-371b-3p hsa-miR-378a-5p hsa-miR-3910 hsa-miR-4279 hsa-miR-4317 hsa-miR-4458 hsa-miR-4469 hsa-miR-4500 hsa-miR-4504 hsa-miR-4667-3p hsa-miR-4691-5p hsa-miR-4695-5p hsa-miR-4710 hsa-miR-495-3p hsa-miR-497-3p hsa-miR-515-3p hsa-miR-516a-3p hsa-miR-516b-3p hsa-miR-519e-3p hsa-miR-548b-3p hsa-miR-5584-3p hsa-miR-5688 hsa-miR-6081 hsa-miR-6507-3p hsa-miR-6734-3p
hsa-miR-6749-3p hsa-miR-6792-3p hsa-miR-6800-5p hsa-miR-6874-3p hsa-miR-7-1-3p hsa-miR-7-2-3p hsa-miR-7162-5p hsa-miR-98-5p
